# Risedronate Action Pathway

Organism: Mus musculus
Source: PathWhiz, Enrichment Map gene sets
Note: members projected from human orthologs

Genes (21):
Acat2, Cyp51, Dhcr24, Ebp, Fdft1, Fdps, Ggps1, Hmgcr, Hsd17b7, Idi1, Lipa, Lss, Msmo1, Mvd, Mvk, Nsdhl, Pmvk, Sc5d, Soat1, Sqle, Tm7sf2

Identifier: PW000272
